Organism: Homo sapiens
Source: Harmonizome dataset DISEASES Text-mining Gene-Disease Association Evidence Scores
Set type: disease
Association: gene-disease associations from automated text-mining of biomedical literature
Measurement: association by text-mining

Genes (64):
- IL2 (interleukin 2)
- STAMBP (STAM binding protein)
- SERPING1 (serpin family G member 1)
- CSF2 (colony stimulating factor 2)
- POLR3G (RNA polymerase III subunit G)
- ALB (albumin)
- FCGR1BP (Fc gamma receptor Ib, pseudogene)
- RND1 (Rho family GTPase 1)
- ELOVL2 (ELOVL fatty acid elongase 2)
- TPM4 (tropomyosin 4)
- TNF (tumor necrosis factor)
- AQP1 (aquaporin 1 (Colton blood group))
- RRBP1 (ribosome binding protein 1)
- ATP12A (ATPase H+/K+ transporting non-gastric alpha2 subunit)
- ATP4A (ATPase H+/K+ transporting subunit alpha)
- IFNA1 (interferon alpha 1)
- IL11 (interleukin 11)
- CENPS (centromere protein S)
- C4A (complement C4A (Chido/Rodgers blood group))
- SIX4 (SIX homeobox 4)
- ELANE (elastase, neutrophil expressed)
- NCAM1 (neural cell adhesion molecule 1)
- CYCS (cytochrome c, somatic)
- ANGPT2 (angiopoietin 2)
- ECI1 (enoyl-CoA delta isomerase 1)
- CENPB (centromere protein B)
- GET4 (guided entry of tail-anchored proteins factor 4)
- ALK (ALK receptor tyrosine kinase)
- DDX19B (DEAD-box helicase 19B)
- CD4 (CD4 molecule)
- IFNB1 (interferon beta 1)
- SELL (selectin L)
- CHRM3 (cholinergic receptor muscarinic 3)
- IL2RA (interleukin 2 receptor subunit alpha)
- ICAM1 (intercellular adhesion molecule 1)
- C5AR1 (complement C5a receptor 1)
- CARS1 (cysteinyl-tRNA synthetase 1)
- SRI (sorcin)
- C1R (complement C1r)
- GZMB (granzyme B)
- IL1B (interleukin 1 beta)
- ICAM3 (intercellular adhesion molecule 3)
- CR1 (complement C3b/C4b receptor 1 (Knops blood group))
- GAST (gastrin)
- IL6 (interleukin 6)
- CXCL8 (C-X-C motif chemokine ligand 8)
- CD19 (CD19 molecule)
- RAF1 (Raf-1 proto-oncogene, serine/threonine kinase)
- HSPA1A (heat shock protein family A (Hsp70) member 1A)
- IFNA2 (interferon alpha 2)
- OR10T2 (olfactory receptor family 10 subfamily T member 2)
- FUT2 (fucosyltransferase 2 (H blood group))
- ITGB2 (integrin subunit beta 2)
- C1S (complement C1s)
- NDUFS4 (NADH:ubiquinone oxidoreductase subunit S4)
- FURIN (furin, paired basic amino acid cleaving enzyme)
- ITGB3 (integrin subunit beta 3)
- GSTA3 (glutathione S-transferase alpha 3)
- GSTA2 (glutathione S-transferase alpha 2)
- GSTA4 (glutathione S-transferase alpha 4)
- GSTA1 (glutathione S-transferase alpha 1)
- MSLN (mesothelin)
- CDH5 (cadherin 5)
- TRIM37 (tripartite motif containing 37)

Set: capillary disease
A vascular disease that is located_in the capillaries. (Human Disease Ontology, DOID_1271)
